# Insulin-resistant diabetes mellitus

Organism: Homo sapiens
Source: Human Phenotype Ontology gene annotations

A type of diabetes mellitus related not to lack of insulin but rather to lack of response to insulin on the part of the target tissues of insulin such as muscle, fat, and liver cells. This type of diabetes is typically associated with increases both in blood glucose concentrations as well as in fasting and postprandial serum insulin levels.

Genes with this phenotype in their diseases (32):
- PDX1 (pancreatic and duodenal homeobox 1): MODY (ORPHA:552, occasional)
- LEPR (leptin receptor): Obesity due to leptin receptor gene deficiency (ORPHA:179494, frequent)
- BLK (BLK proto-oncogene, Src family tyrosine kinase): MODY (ORPHA:552, occasional)
- PLIN1 (perilipin 1): PLIN1-related familial partial lipodystrophy (OMIM:613877, 2/3)
- AKT2 (AKT serine/threonine kinase 2): AKT2-related familial partial lipodystrophy (ORPHA:79085, frequent)
- NEUROD1 (neuronal differentiation 1): MODY (ORPHA:552, occasional)
- CIDEC (cell death inducing DFFA like effector c): CIDEC-related familial partial lipodystrophy (ORPHA:435651, very frequent)
- HNF1A (HNF1 homeobox A): MODY (ORPHA:552, occasional)
- XRCC4 (X-ray repair cross complementing 4): Microcephalic primordial dwarfism-insulin resistance syndrome (ORPHA:436182, very frequent)
- MICU1 (mitochondrial calcium uptake 1): Proximal myopathy with extrapyramidal signs (ORPHA:401768)
- LIPE (lipase E, hormone sensitive type): LIPE-related familial partial lipodystrophy (ORPHA:435660, very frequent)
- KLF11 (KLF transcription factor 11): MODY (ORPHA:552, occasional)
- INSR (insulin receptor): Rabson-Mendenhall syndrome (OMIM:262190); Rabson-Mendenhall syndrome (ORPHA:769, frequent); insulin-resistance syndrome type A (OMIM:610549, 1/1)
- PLAAT3 (phospholipase A and acyltransferase 3): lipodystrophy, familial partial, type 9 (OMIM:620683, 7/7)
- HNF4A (hepatocyte nuclear factor 4 alpha): MODY (ORPHA:552, occasional)
- CEL (carboxyl ester lipase): MODY (ORPHA:552, occasional)
- APPL1 (adaptor protein, phosphotyrosine interacting with PH domain and leucine zipper 1): MODY (ORPHA:552, occasional)
- GCK (glucokinase): MODY (ORPHA:552, occasional)
- DCAF17 (DDB1 and CUL4 associated factor 17): Woodhouse-Sakati syndrome (ORPHA:3464, very frequent)
- LEP (leptin): Obesity due to congenital leptin deficiency (ORPHA:66628, frequent)
- NOTCH3 (notch receptor 3): familial partial lipodystrophy type 1 (OMIM:608600)
- INS (insulin): MODY (ORPHA:552, occasional)
- ABCC8 (ATP binding cassette subfamily C member 8): MODY (ORPHA:552, occasional)
- PIK3R1 (phosphoinositide-3-kinase regulatory subunit 1): SHORT syndrome (OMIM:269880, 5/8)
- LMNA (lamin A/C): familial partial lipodystrophy, Dunnigan type (OMIM:151660, 3/3); mandibuloacral dysplasia with type A lipodystrophy (OMIM:248370); Atypical Werner syndrome (ORPHA:79474, very frequent)
- EIF2AK3 (eukaryotic translation initiation factor 2 alpha kinase 3): Wolcott-Rallison syndrome (OMIM:226980, 5/5)
- KCNJ11 (potassium inwardly rectifying channel subfamily J member 11): MODY (ORPHA:552, occasional)
- NSMCE2 (NSE2 SUMO ligase component of SMC5/6 complex): Microcephalic primordial dwarfism-insulin resistance syndrome (ORPHA:436182, very frequent)
- ALMS1 (ALMS1 centrosome and basal body associated protein): Alstrom syndrome (OMIM:203800)
- PPARG (peroxisome proliferator activated receptor gamma): PPARG-related familial partial lipodystrophy (ORPHA:79083, very frequent); PPARG-related familial partial lipodystrophy (OMIM:604367)
- PAX4 (paired box 4): MODY (ORPHA:552, occasional)
- ZMPSTE24 (zinc metallopeptidase STE24): mandibuloacral dysplasia with type B lipodystrophy (OMIM:608612)

Further genes annotated to more specific terms (2):
- AGPAT2 (1-acylglycerol-3-phosphate O-acyltransferase 2)
- BSCL2 (BSCL2 lipid droplet biogenesis associated, seipin)

Identifier: HP:0000831
Synonyms: Insulin resistant diabetes; Insulin resistant diabetes mellitus; Insulin-resistant diabetes
Parent terms: is a Diabetes mellitus; is a Insulin resistance
Child terms with annotated genes: Insulin-resistant diabetes mellitus at puberty (3)
